N-acylneuraminate-9-phosphatase activity
Rattus norvegicus, Gene Ontology annotations

Catalysis of the reaction: N-acylneuraminate 9-phosphate + H2O = N-acylneuraminate + phosphate.

Identifier: GO:0050124
Parent terms: is a phosphatase activity
Aspect: molecular function
Evidence codes: IBA biological aspect of ancestor; IDA direct assay; IEA electronic annotation; ISO sequence orthology

Genes annotated directly (1):
- Nanp (N-acetylneuraminic acid phosphatase): enables, IDA PMID:16237198; IEA; IBA; ISO
